Thyroid cancer medullary
Homo sapiens, Enrichr library Rare Diseases GeneRIF ARCHS4 Predictions

Set type: genes associated with a disease
Resource: https://www.ncbi.nlm.nih.gov/gene/about-generif

Genes (200):
ABCC1, ABL1, ACTN1, ACTN4, ADAM15, ADAM9, ADIPOR2, AKT1, AKT1S1, ANKRD52, ANO6, APH1A, APLP2, ARCN1, ARFGEF2, ARHGAP35, ARHGEF11, ATP13A3, ATP1A1, BAG6, BCL9L, BLTP2, CALR, CANT1, CANX,
CAPN1, CAPN2, CAPNS1, CARM1, CAST, CCDC47, CDC42BPB, CDH1, CENPB, CERS2, CHMP4B, CHPF2, CLPTM1, CLTC, CLUH, CNOT1, CNOT12, COPG1, CTNNA1, CTNND1, CYFIP1, DAG1, DLST, DNM2, DVL3,
ECE1, EIF3B, EIF4G1, EIF4H, ERF, ERGIC1, ESYT2, ETF1, FAM120A, FLII, FLNA, FLNB, GANAB, GATAD2A, GBF1, GCN1, GIPC1, GNB2, GNG12, GPR107, GRINA, GTF3C1, HDGF, HDLBP, HIRA,
HMGXB3, HNRNPL, HNRNPUL1, HUWE1, HYOU1, ICMT, IGF2R, IL13RA1, INCENP, INF2, INPPL1, INTS1, IPO7, IRAK1, ISY1-RAB43, ITGB1, ITGB5, ITPR3, JUP, KDM5C, KHNYN, LAMC1, LAMP1, LARP1, LASP1,
LMNA, LMNB2, LRP10, LRP5, LRRC59, MAPKAPK2, MBTPS1, MGAT4B, MINK1, MLEC, MMP14, MOGS, MYH9, MYO1C, MYO1E, MYOF, NACC1, NCOR2, NDST1, NFE2L1, NHSL3, NIBAN2, NOMO1, NOP9, NOTCH2,
NUCB1, OSBP, P4HB, PACSIN2, PCNX3, PDIA3, PDIA4, PHRF1, PI4K2B, PICALM, PIEZO1, PIP5K1A, PKM, PLCB3, PLXNB2, PRPF8, PRRC2A, PTBP1, PTPA, PTPN11, PVR, RAB1B, RAB35, RAD23B, RPN1,
RRBP1, SCAF1, SCRIB, SDC4, SDF4, SEC16A, SEC24C, SEC61A1, SEPTIN9, SHC1, SLC39A7, SLC4A2, SLC7A1, SMARCD2, SMG5, SNX33, SNX9, SP1, SUPT6H, SURF4, SZRD1, TAOK2, TBC1D9B, TFE3, TGOLN2,
TJP2, TLN1, TM9SF3, TM9SF4, TMBIM1, TMEM63B, TNS3, TPD52L2, TPM4, TRAF7, TRAM1, TRIM25, TRIP10, TRIP12, U2AF2, UBE2Z, UBE3C, UPF1, VCP, WDR1, YKT6, ZC3H7B, ZDHHC5, ZFP91, ZNF664
